Transcription factor: GFI1 (growth factor independent 1 transcriptional repressor)
Species: Homo sapiens
Database: ChEA3 tissue library, colon
Content: genes co-expressed with the factor in samples of this tissue

Co-expressed genes (300):
PTK2B, DEF6, CD8A, BTN3A1, SASH3, ITGAL, TRGC2, IL2RB, CSK, RASAL3, HLA-A, TRBC1, TRBV7-9, CBFA2T3, TRBC2, LCK, ITGB7, TBC1D10C, BTN3A3, P2RY8, RP11-1094M14.8, IKZF1, SEPTIN1, TRGC1, EVL,
KLRB1, AKNA, CD40LG, TRAC, ARHGAP45, ARHGAP30, CD2, LDLRAP1, TBX21, EFHD2, GZMM, ARHGAP4, ARHGEF1, TRAV5, PLCB2, NADK, DENND1C, CD6, CD3D, FCRL6, TRGV10, CORO1A, VAV1, BTK, TRAV12-1,
EOMES, PTPN6, FAM78A, SEMA4D, ACAP1, MATK, PSD4, TRBV4-1, MYO1G, CD53, CD37, GPSM3, TRAV21, HLA-C, NLRC5, RUNX3, RASGRP2, TRAT1, BIN2, TRAF3IP3, CD48, HLA-E, RAB37, GZMH, CARMIL2,
MLC1, TRAV8-4, HCLS1, FCMR, TRAV14DV4, DOCK2, DOK2, PRKCB, C11orf21, APBB1IP, FYB1, S1PR4, ARHGDIB, GPR171, JAK3, TMC8, S1PR5, FGFBP2, PARVG, CTD-2545M3.6, LSP1, WAS, LTB, VSIR, FMNL1,
RNF166, ABHD17A, KLRK1, SH2D1B, RASSF5, CX3CR1, ARHGAP9, CCDC88C, CLEC2D, EVI2B, TRBV21-1, HLA-B, TRBV7-3, HSH2D, MBP, TMC6, TRBV10-3, SLAMF6, ABCD2, PTPRC, RPS6KA1, TYK2, ADGRG5, PIK3CD, LCP1,
TRBV6-6, IGHD, DENND4B, EVI2A, CERKL, TRAV8-1, CYTH4, TRAV12-2, KLRF1, CDC42SE1, ITGB2, PRKD2, NCF1B, FGD3, BCL11B, ARHGAP25, PSTPIP1, LAPTM5, DGKA, LRCH4, GRAP2, SAP25, VAMP2, TRAV24, TRDC,
PIK3R5, TRAV6, WIPF1, NCF1C, TRBV7-7, ARAP1, ZNF276, ATP2A3, KCNAB2, DOCK8, TSPAN32, TOMM20P2, CRIP3, TRBV6-1, STK38, ARMH1, RGS14, CXorf65, PPM1M, DGKZ, ICAM3, MARCHF8, GRK2, KLRC4-KLRK1, IL18RAP,
LAT, TINF2, ZNF683, AGER, ADAM8, IRF5, TRBV24-1, RIN3, STK10, PLCL2, LIMD2, MOB3A, SIPA1, ADGRE5, NLRC3, GATA1, CCR9, ABCA7, FGR, RNPEPL1, HCK, ARRB2, MYO1F, LIM2, FBXO7,
CORO7, TRBV18, ADCY7, GIMAP7, PTPRCAP, PDCD1, HEATR9, IL6R, PTCRA, LINGO3, YPEL3, CD79B, ATG16L2, CD8B, AGAP2, SLA, TTC24, FCER2, THEMIS, R3HDM4, RP11-564A8.8, HVCN1, SUSD3, RNF44, CCR2,
THEMIS2, HLA-DOB, IRF2, OSCAR, FCRL3, SPI1, SP140, SELL, GRK6, CARD11, CPNE5, MAP4K1, PRKCD, SECTM1, TCF7, FUT7, RHOG, TRAV41, CCDC88B, MAST3, RIPOR2, RASGRP1, ARPC4, PHOSPHO1, H3-3A,
RAC2, CYBC1, PARP10, GPR25, TRGV9, RGS19, RP11-75L1.2, STAT5A, PIK3IP1, IL16, CCR7, TRAV10, FRAT2, TRBV7-8, TRBV19, KIR3DL2, LY86, TAP1, ZDHHC18, CYBB, C16orf54, OR2W3, ITGAM, CYFIP2, CD96,
NBEAL2, KIR2DL3, P2RX1, CTSW, HK3, RCSD1, LITAF, GNLY, ALOX5, ZAP70, IPCEF1, RP11-330H6.5, UNC93B1, CHMP7, CCM2, STAP1, GP9, EPSTI1, BTLA, CD3E, GTSF1L, ABTB1, UCP2, CCNDBP1, CTDSP1
